Transcription factor: Crtc2 (CREB regulated transcription coactivator 2) (part 2 of 2)
Species: Mus musculus
Database: TFLink, small- and large-scale evidence

Targets, continued:
Creb3l2 Mylk Jdp2 Nfya Ston1 Ppp2r2a Csnk2a1 Agbl3 Pfdn6 Myh10 H3c1 Wdr1 Inpp5k Drc3 Pced1a Zfp933 Cfap57 Edrf1 Ncaph2 Rps8 Zfp595 Hmgb1 Rnf181 Uqcc4 Serpinb6b
Fryl Ube3c Synj2 Emd Os9 Zbtb26 Nfkbid Tmem97 Fpgt Pigo Eml1 4930523C07Rik Arpc1a Trim56 Mogat1 Rbbp4 Kdg4 Gpsm1 Gipc2 Cndp2 Ddb1 Il6ra Kti12 Preb Diaph3
Tmem176a AA474408 Mapk8ip3 Srp14 Fam229b Coq9 Adam11 Rheb Pgm3 Maml1 Ankrd40 Hspd1 Cdin1 Eif2b2 Slc35d2 Rnf4 Aida Pask Cc2d1a Atg10 Snx3 Ldah Pptc7 Opa1 Gm42688
Dock3 Gpaa1 Zfp747 Cd47 Rps29 Prkar1b Vmn1r45 Ier5 Zfp180 Ralb Arpc5 Psen1 Rpl34 Hjurp Gm28042 Tbc1d15 Polr1has R3hdm2 Akr1c14 Ido2 Plec Vmn1r4 Scand1 Stat3 Ubr7
Hmg20b Nucleolin Fra10ac1 Srrm1 Usp20 Tssc4 Aebp2 Ttc16 Ttc9c Zfp846 Kcnab2 Pde1a Procr Anp32e Chp1 Ranbp1 Fbxo4 Calhm6 Ktn1 Ifi204 Agpat3 Iba57 Foxred2 Mrps31 Pde4b
Tspyl2 Ap1g1 Khdc4 Banp Fzd1 Lman2 Rnf135 Hint3 Kcnd1 Bet1l Zfp184 Zbtb7b Phtf2 Kif11 Rps21 Crem Fbxo6 Rexo2 Aars1 Npm1 Wbp11 Prdm9 Zfp36l2 Hk2 Tcaim
Odad3 Tmem218 Pi15 Smc4 Ak2 Zwint Cercam Parn Nubp1 Klhl12 Lrp10 Dynlt1 Rbm22 Pex5 Slc26a2 Ulk2 Gabarapl1 Mylk3 Tnfaip2 Eef2k Dot1l Fbxo5 Cnpy4 Rida Xab2
Slc25a4 Nup205 Wdr43 Rab33b Eed Klf11 Ankmy1 Pkia Ercc6l2 Hnrnpa2b1 Cfap20 Kdm2b Taf15 Ap3b1 Mis12 Tox4 Nras Eif3h Rrp8 Sbk1 Coro1b Fam50b Virma Metrnl Zfp324
Gm29394 Pithd1 Zscan2 Gucd1 Top3a Rmi1 Atp6v1a Rsad2 Dalrd3 Gm10719 Ctps1 Tuft1 Pcgf2 Steap2 Apoo Btbd9 Trpm4 Trp53rkb Herc6 Eloc Nr4a1 Fkbp9 Insc Ptrh1 Wars2
Krr1 Wdfy2 Snupn Map3k2 Ntmt1 2810408A11Rik Mad2l1 Ubxn6 Agxt Pdcd6 Cggbp1 Inpp1 Actg1 Rabepk Ccdc191 Uqcr11 Polr1f Aatf Ddx42 Adam23 Mettl2 Card19 Fbxo33 Tax1bp3 Ptchd4
Amotl2 Gm27021 Pds5b Nufip2 Ubxn11 Ank2 Pdzd11 Dpm2 Slc2a8 Arhgap12 Rabgef1 Arel1 Cbx4 Ccar1 Lrrfip1 Glrx5 Zc3h7a Trmt1 Spata7 Klf10 Meig1 Cd2bp2 Dll1 Zfp708 Znhit1
Hnrnpa0 Chaf1b Emc8 Aldh18a1 Mzt2 Aspa Elac2 Gorasp1 Ptpn11 Rhoj Them6 Smc6 Tsc1 Commd8 Arpc4 Morn1 Snx14 Mlec Rsbn1 Map7d1 Nol6 Rccd1 Tfeb Rcn1 Cacnb2
Tank Bax Pank3 BC029722 Adnp2 Cox19 Sh3bp4 Sirt2 Ccne1 Rin1 Bzw2 Pskh1 Suco Nudt9 Sox9 Abcc5 Nab2 Uqcc1 C1galt1c1 Coq8a Cmklr1 Inpp4b Tmem11 Tmem115 Apex1
Stk11ip Pdcl3 Hibadh Runx2 Rpl37a Fto Zfp974 Nsl1 Acot8 Atat1 Mllt1 Ppp1r15a Baiap2l1 Tgfbr3 Ppp1r21 Gpr146 Homer1 Mthfd1l Mapkapk2 Ostc Cd63 Klhdc4 Epo Ergic2 Toe1
Xpnpep2 Rbm6 Spata6l Padi2 Nhp2 S100a10 Dmxl1 Ring1 Armc6 Ap2a1 Idh3a Lix1l Snx1 Gng11 Nup133 Emc6 Nckap5l Smim30 Fcgrt Ccdc25 Lmbrd1 Galnt11 Plcd1 Vps18 Aldh9a1
Ogg1 Skap2 Zfp459 Dus2 Ercc6 Arf3 Rbm26 Upf1 Ddhd2 Rsph3b Ccdc80 Emp3 Rbm12 Atp5mg Srebf2 H2bc18 Myo10 Lrrc40 Usp19 Ptges3 Zbtb6 Rbis Plekha1 Irs1 Dnah14
Rarg Mapkapk5 Ahsa1 Serp1 Ptcd3 Copz1 2310061I04Rik Appl1 Ypel4 Med25 Dolpp1 Hnrnpf Neurl2 Slc10a6 Bsg Spp1 Psmc5 Tada3 Pafah2 Arfip2 Rpl13 Xrcc2 Ppt1 Surf2 Lrrc24
Cog1 Wwc2 Ucp2 Syf2 Smg6 Rbfox2 Gse1 Zfp64 Ddx55 Tcta Pdss1 Scg2 Dnmt3l Tspyl4 Gas1 Xdh Fbll1 Slfn2 Agtpbp1 Cby1 Mbd6 Ssh2 Peds1 Adprs Fam221b
Otx1 Smim11 Naa50 Carinh Sdf4 Radil Zfp386 Trmt13 Vrk3 Smad5 Sf3b3 S100a6 Gcn1 Telo2 Psme2 Brcc3 Hsf2bp Prn Pdpr Ccdc47 Cacybp Ess2 Entpd6 Ccdc15 Tceal8
Alg14 Churc1 Pgls Jag1 Slc25a32 Six4 Pip5kl1 Tbc1d2b Mrpl21 Dph6 Zfp101 P4ha2 Trp53bp1 Edil3 Topbp1 Parp6 Paip2 Mthfr Kif6 Dnajc10 Pfkfb3 Taok2 Anxa4 Clic1 Rrs1
Baalc Ccdc32 Brat1 Osgepl1 H2ac21 Retsat Ddx51 Ift140 Slc30a3 E2f1 Duoxa1 Rhot2 Mideas Nphp4 Marchf4 Sh2d6 Polh Abl1 Castor2 Mgat5 Tnpo3 Ndufb4 Gm14325 Fundc2 Phkg1
Naa80 Nsmce3 Cdkl3 Ift38 Nudcd2 Rad18 Kif17 Iyd Prxl2a Ccny R3hdm4 Kif5c Cfap45 Rhog Spin4 Rab14 Cyth1 Erich1 Arl15 Zfp800 Bcs1l Rhbdd1 Fkbp10 Slc68a2 Clptm1l
Trip4 Ccdc162 Fcgr2b Gm43738 Rpl9 Slf2 Ctu1 Mrpl33 Kcnab1 Cdkn2c Polq Junb Atp5mk Paf1 Slc25a26 Ubd Tmem170 Nedd9 Abcd4 Eif1 Abcf3 Phf10 Slc35e1 Zfp248 Nop58
Dclre1b Ppil3 Lig4 Pbx1 Poll Fam76a Cped1 Cpq Anapc15 Pfkfb2 Yju2b Cdk1 Abcf1 Frat1 Hmmr Mtcp1 Zfp68 Lrrc49 Fbxo47 Rad23b Lmo4 Syap1 Rbmx Crtc1 Dcaf12
Star St6galnac6 Rpl27a Hectd2 Tysnd1 Amacr Xrcc3 Zbtb48 Emc10 Setd5 Vma12 Ctnnal1 Ddit3 Vkorc1 Cd55 Trappc2b Tarbp1 Lnpk Zfr Zbtb33 Hnrnph2 Tnip2 Edc4 Endov Gls
Sh3d19 Sgk1 Mtarc1 Arih2 Ranbp9 B4gat1 Oacyl Cdkn1b Scrn3 Zfp239 Sclt1 Lyar Med9 Bbs5 Atp5f1d Nt5dc3 Nmbr Ublcp1 Zcchc8 Gripap1 Cmtr2 Dctn3 Gpr19 Cox16 Filip1l
Usp15 Slc71a2 Foxred1 Med24 Bacc1 Eif3j1 Laptm4a Mpv17l Cmc4 Tpm4 Oplah Aff4 Abcc10 Qtgal Rps27a Fbxo42 Prkacb Gm20661 Ube2w Noa1 Naa38 Tmco6 Csnk1d Ubtd1 Pan2
Irf9 Dffb Twnk Oxld1 Kcnj15 Sfswap Med14 Pacrgl Ctsl Ptgfrn Ampd3 Sdhc Cope Pik3cb Trappc1 Prss23 Ccl9 Zfp1 Ythdc1 Vps35l Pot1b Chek1 Pigg Phf20l1 Xrn2
Itpa Slc6a6 Brca1 Wdr48 Ywhaq Ago2 Cenpi Thap11 Chmp4b Tbc1d10c Ier3 Osbpl9 Tma7 Gnai2 Atf1 Snrnp27 Nup35 Hycc2 Zfp799 Evi2b Map1lc3a Angel1 Rnf114 Ppan Acsl1
Fubp1 Il10rb Mdh2 B3gat3 H2ac8 1700064H15Rik Tbx15 Aptx Efl1 Hoxa1 Mmp14 Tusc3 Gne Rab11b Taf1c Mutyh Ccdc85b Mettl26 Pakap Lmbr1l 9430015G10Rik Dmp1 Zfp169 Eif3e Mgat4b
Becn1 Mast3 Daxx Mblac1 Rpp14 Anxa5 Hmcn2 Rbbp9 Layn Mrpl36 Rfx1 Gdnf Evi5l Fam135a Cdc26 Aox1 Mroh1 Mxd3 Prrc1 Rnh1 Pex3 Selenoi Pcdh18 Mdh1 C1galt1
Pank1 Wdr90 Larp4 Gpr88 Anxa6 Agpat4 Rhobtb1 Rgs10 Gnpnat1 L3hypdh Nars2 Mettl15 Ndufc2 Fnbp4 Phf1 Cnot10 Flvcr2 Arhgap17 Ergic3 Zkscan5 Whr1 Anxa2 Klhl11 Arhgef2 Aamp
Ndc80 Tecpr1 Oxct1 Mbd5 Lipt1 Tbx3 Zfp26 Stil Ascc1 Ssrp1 Rnf13 Snrnp40 Wdr33 Tmf1 Irag2 Nup42 Rangrf Eif4g2 Abcb8 Tnfaip1 Chd6 Nxpe2 Gtf2b Ggcx Rnf5
Trpc4ap Pik3c2a Nnmt Chd9 Chmp7 Ctdp1 Lzic Rbbp5 Pot1a Snx33 Ppargc1a Pitpnc1 Il33 Cox17 Pik3r2 Letmd1 Chd2 Dnajb4 Actr1b Sypl1 Eif5a Col16a1 Mlxip Zscan21 Exoc6b
Psmb5 Grpel2 Mthfsl Rprd1a Slc25a39 Polr2m Zmat5 Pkn1 Tubgcp6 Pou6f1 Fen1 Cd151 Dbp Gla Etnk1 Ap5b1 Bag1 Mmgt1 Prl6a1 Zfp768 Efna1 Trps1 Kat5 Litaf Prpf39
Apbb3 Add1 Mtmr9 Chac1 Oaz1 Prkaa1 Mt1 Ralgds Rhob Dmtf1 Tmem65 Taf13 Gm20715 Tll1 Dhrs11 Lta4h Tbc1d31 Gapdh Tnpo1 Esyt2 Ets2 Nubpl Metap1 Tpcn1 Il18rap
Rpl28 Epha1 Kmt2a Eif2ak4 Nr2c2ap Rnf11 Polr1a Arpp19 Kdm6b Ppa1 Pdlim2 Tti1 Atp2b1 Armcx1 Myg1 Atg7 Mrps5 Sirt6 Lin52 Smn1 Dnajb5 Zfp46 Ptpa Cox18 Cryzl1
Nnt Btbd7 Fadd Tnk2 Loxl3 Susd1 Ufl1 Sec16b Yrdc Tatdn3 Rilpl2 Hspa1b Cul7 Abcd3 Tcf25 Ilrun Saxo2 Fam219a Ttc21b Galntl5 Zfp521 Sipa1l3 Mtap Cldn12 Brox
Col3a1 Dsn1 Pimreg Ahctf1 Cks2 Hmbox1 Slc41a2 Xkr6 Adar Ythdf1 Steap3 Rpl19 Polr3f Ciao2b Agfg2 Stau1 Zfp956 Marf1 Adam15 Spry2 Alyref Slc38a6 Mastl Tsen2 Phkb
Acbd4 Popdc2 Zeb2 Zfp335 Smim10l1 Tmem144 Ggn Itpkb Sp3 Tp63 Capzb Rtn3 Ppp1r3d Sfpq Nim1k Nr2c2 Selenoh Tbcel Tbcb Slc7a5 Actn4 Zfp318 Tlcd1 Timm10 Btbd8
Traf7 Jade2 Smarca5 Prcc Cyb561a3 Ppard Txnl4a Slc3a2 Yif1b Katna1 Plxnd1 Cct7 Mpv17l2 Fth1 Setd7 Nudt21 Cbx8 Gm20449 Gli2 Rpl37 Fbxl20 Mtpn Thoc2l Kctd5 Pdk4
Samd8 Stkld1 Acox1 Hilpda Chchd1 Copg1 Zmynd8 Csnk1g3 Cog4 Paxbp1 Slc7a1 Eif3i Gm26920 Chd8 Fbxo45 Ephb3 Taf6 Mtmr12 Msh6 Swsap1 Insr Sar1a Rrn3 Tnfsf13 Lima1
Txnl1 Slc2a10 Arhgap35 Ascc2 Twf2 H2ac11 Il2rb Pvr Celf2 Edem3 Tmem184b Tmem9b Mepce Pfdn4 Hmgn1 Gorasp2 Smim8 Fbxo46 Pkd2 Snrpc Cep350 Vasp Usp4 Erc1 Bop1
Pigs Tcaf1 Tsr1 Tcf7l2 Tut1 Pofut4 Tmem8b Nfat5 Atf5 H2ac6 Taldo1 Sympk Thg1l Sdk2 Sec62 Epb41l2 Uqcr10 Csnk1g1 Ncoa5 A930033H14Rik Sestd1 Gpr149 Immt Prr11 Prkag1
Snx21 Gpr15lg Cmtr1 Eci1 Dusp23 Map4k1 Garnl3 Pex12 Rrp1 Utp3 Orc5 Cdc45 Abhd4 Smim41 Appbp2 Ggnbp1 Commd5 Khdrbs1 Ankle1 Fbxo36 Bbs7 Pnn Prkn Pcbp3 Prkar1a
Snx16 Timm13 Taf9 Napg Zfand2a Cpeb2 Gata2 Wdr54 Speg Uba7 Afg2a Mbnl1 Katnip Fam222a Dimt1 Cobll1 Itgb5 Meaf6 Peak1 P3h4 Slc2a1 Maip1 Ftsj1 Cct3 Qtrt1
Ergic1 Gpam Farsb Cnpy2 Thap7 Taf8 Egr1 Psmb9 Cited2 Tyw1 Zfp950 Maoa Marchf2 4933430I17Rik Mroh7 Gramd1a Usp8 H2bc4 Zbtb11 Nusap1 Acot2 Dock9 Il6 Csnk2b Cux1
Mdn1 Mysm1 Arv1 Ccdc50 Ank3 Txn2 Gtpbp1 Eml3 Spast Tpm1 Gm43302 Ctf1 Serinc1 Adprh Setd3 Pwp2 Dusp4 Lgals9 Cav1 BB014433 Gtf3c1 Tfap4 Slc7a11 Rpl3 Vma21
Cdan1 Xrcc4 Acy1 Bcl2l12 Foxm1 Bcar3 Dnttip1 Rpl15 Aasdh Slc75a1 Opn1sw Dennd2b Nav2 Sacm1l Echs1 Ddx49 1110004F10Rik Rpf1 Tsc22d1 Hsd17b12 Nckap5 Gle1 Gtf2h4 Gart Sun1
Wasl Ralgapb Cnih4 Fbxw7 Cdk12 Bbs2 Srpx2 Acadm Slc25a29 Bag3 Dxo Scgb1c1 Noc4l Pram1 Hoxc13 Rab7 Rabac1 Tap1 Phykpl Smad3 Trip11 Eri3 Rsrp1 Pknox1 Clint1
Rnf149 Pdf Syngr4 Arhgdia Dnajc8 Dlg4 Cltb Prkcsh Cramp1 Sass6 Slc38a10 Ppp1r7 Mtco1 Ado Tmx4 Zfp707 Impa1 Copb1 Akirin2 Gtpbp2 Prelid2 Hgs Rdx Mix23 Luc7l
Mrpl27 Gna11 Nav3 Nr4a3 Psmg3 Ctsd Exo1 Slc17a5 Prmt6 Cep295 Cdsn Senp2 Srsf1 Eif3k Ccdc18 Tbccd1 Fgf7 Impdh1 Elovl5 Kif13a Slc1a3 Zfp830 Cfh Ctc1 Ddx31
Maf1 Tbce Mylip Ambp Clcn4 Sdhaf2 Ankrd39 Rnf166 Cyp4f13 Mtdh Prr5l Kpna1 Ogfod2 Cyren Gpbp1 Socs1 Rnf103 Upf3b Psmb2 Gnl3l Lrpprc Plk2 Mthfd2 Faap24 Hyou1
Daam2 Dync1i2 Fbxl3 Calu Anxa1 Samd9l Tmem167 Cdk4 Pip4k2c Nus1 Snx11 Mrpl34 Msh2 Eno2 Secisbp2l Gaa Zfp354a 4930519P11Rik Rpl39 Fam53c Stk4 Otud6b Gsto1 Ccdc136 Vps37a
Dnaja1 Dpy30 Armcx3 Rbpj Zfp511 Taf10 Arl4c Klf7 Hexd Gm28047 Glyr1 Cpne2 Eef1d Slc25a35 Rad51 Bet1 Eif3c Hic1 Diablo Prdm10 Acaca Smarcb1 Cactin Epn2 Nsd3
Hnrnpc Il1r1 Cfap300 Zfp758 Atxn2l Ints12 Naxd Uap1 Capn10 Zfp566 Zswim1 Spart Uxs1 Traf4 Hspa9 Prkrip1 Mbd2 Asf1b Fez1 Camk2b Alyref2 Pigp Mcl1 Asrgl1 Zfp516
Efr3a Aga Slc35a5 Usp42 Etfb Pdxk Sertad2 Pcif1 Gfap Lpcat3 Vgf Flna Irx5 Aste1 Gmds E2f3 Bola3 Schip1 Per1 Tmt1a Bbc3 Sertad4 Scmh1 Vdac1 Prpf38a
Gk Rpia Fdx1 Wbp1 Emc3 Nectin1 Slc66a2 Hnrnpk Ubc Taf1 Arid5a Mmp27 Elmod2 Stk11 Rpl13a Mafk Cplane2 Agbl5 Abcd1 Lpp Trim26 Lyrm1 Vps8 Bad Cfap52
Ostm1 Mtf2 Nek8 Secisbp2 Zfp560 Zdhhc12 Nelfa Eif5 Rab43 Tshz1 Gm17535 Hmgxb3 Dok1 Acot7 Tsc22d2 Cenpa Dctd Apbb1 Psmb3 Ssna1 Acad8 Cbfb Nfic Gipc1 Hdgfl3
Tubgcp3 Ranbp10 Lztfl1 Ebf3 Tor1aip1 Wdr6 Dhx36 Tmem87b Zfp457 Naglu Cfap410 Rfc1 Kctd9 Piga Tulp4 Zfp408 Sike1 Gsdmd Fubp3 Arrdc2 Neil1 Dync2li1 Usp53 Cyth3 Atp1a1
Oard1 Blm Prodh Gemin8 Ppp4r2 Nup153 Mgst1 Lap3 Tpi1 Arid3a Abhd17b Klhl9 Sec31a Naa35 Map9 Ube2t Pyroxd1 Klhl24 Ube2d3 Myo1c Mff Use1 Nkiras1 Tmprss11f Fam98b
Gphr Efemp2 Bccip Pet100 Fem1a Itgb3bp Cstad Ddx41 Ctdsp1 Ncbp2 Slx4ip Higd2a Ndufs2 Ypel5 Nmnat1 Psmb6 Rufy3 Fxr2 Wdr35 Grcc10 Atpaf2 Kdm7a Brd10 Atxn1 Mob4
Zranb1 Ctcf Plin4 Vps52 Fam110a Polr2c Malt1 Psph Pdia5 Ptch1 Prrc2c Mocs3 Zfp945 Zfp40 Acaa2 Lmna Ubfd1 Mad1l1 Adamts1 Nfia Prdx5 Tmem62 Pgap2 Pcnx4 Cbx6
Kif3b Epg5 Fzd3 Dgat2 Tmem132a Bbx Sec61bl Hspa14 Purg Glod4 Zfp637 S1pr2 Ric8a Plekhh3 H2az2 Rnps1 Fgd4 Lrig3 Akap8 Atf7ip Emc4 Myo9b Pdia4 Dmwd Vps26a
Fastkd5 Sh3bgrl Pald1 Purb Siah1a Peli3 Chchd2 Rere Sdhaf3 Rubcn Hagh Ndrg4 Rin2 Tex2 Cit Aktip Lrrc20 Rcc2 Pgk1 Nkiras2 Hltf Mrpl12 Tmed5 Hoxa3 Fh1
Zfp438 Cdc42 St3gal2 Fam90a1b Sra1 Vamp2 Lrrc42 Etf1 A630023A22Rik Flywch2 Cep57 Derl1 A830005F24Rik Actr6 Fndc7 Ppp1r3c Iqsec1 Usp5 Fhl3 Fads2 Med6 Eipr1 Ift88 Col28a1 Styxl1
Sf1 Phf19 Kyat1 Mapda Trim27 Zfp865 Uba1 Kat2b Cltc Crnkl1 Ankrd42 Ilkap Osbpl3 Emx2 Spg11 Klf16 Lpin1 Vcf1 Zkscan6 Uqcrfs1 Atp5mf Tmem143 Nipa2 Eef2 Numb
Prmt5 Cald1 Mat2a Zfp367 Msl2 Nap1l2 Il4ra Mrpl48 Ncdn Evi2a Arl8b Micu3 Cers4 Ptges2 4930558K02Rik Gypc Tomm20 Ago3 Psma1 Ip6k1 Cops4 Snapc2 Cul4a Atp5mc3 Cdip1
Trim12c Ccdc107 Sec14l1 Lyz2 Fxr1 Ahcyl1 Selenop Serpinh1 Aco2 Clip2 Slc68a1 Itpr1 Ccdc86 Rbm7 Oit3 Ppp3r1 Pwp1 Smpd1 Ttc1 Clpx Golga5 Lrmda Tigd5 Dock6 Map2k7
Med29 Srsf6 Slc35b3 Etfdh Kbtbd3 Ciao1 Sf3a3 Mia2 Phactr1 Rsad1 Zfp120 Sox11 Nectin2 Vps4b Haus5 Sp1 Extl2 Pbld2 Dbt Prkdc Trub2 Depp1 Caprin2 Aak1 Vps37c
Ltbr Zfp655 Abcf2 Zfp748 Lamp2 Cdc42ep1 Paics Slc43a2 Ppp1r8 Zcchc2 Cdc34 Mrpl35 Ptrh2 Ptpn1 Ptgfr Faf2 Rmnd5b Cdipt Rnd2 Ric8b Dnajc17 Spata2l Kxd1 Rgs2 Usp37
Morn4 Zbed3 Uqcc6 Lcorl Fam76b Lgr6 Calr3 Klhdc10 Swt1 Cdk6 Gemin6 Dhx40 Nek9 Get1 Cnbd2 Atp7b Coq8b Lcmt2 Mettl25 Ctu2 Arsk Syne2 Zfp712 Syvn1 Fstl1
Mtrex Vhl Arl6 Eif3d Mx2 Sft2d1 Tbc1d8b Atp7a Habp4 Ccp110 Atxn7l3b Mtmr10 Mcoln1 Zdhhc16 Lrrc8c Elovl6 Arl16 Bpgm Mmp1b Slc25a25 Tdrkh Cwc22 Marchf6 Fut10 Smchd1
Gpt2 Ciart Tmem94 Terf2 Ckap2 Zfp341 Apool Mt4 Ddx50 Slc7a6os Ints9 Akirin1 Zc3h15 Smarcd2 Slc35f5 Sdcbp Dlx1 Gm11168 Rps9 Dnajc12 Ist1 Cavin2 Rpl10 Magi1 Frmd5
Zbtb38 Ppil1 Srxn1 Nr6a1 Kifc1 Aimp2 Bud23 Cabp1 Ctr9 Poldip2 Phf20 Clcn6 Dcun1d2 Vim Drg1 Ppid Kat7 Atg13 Zkscan14 Pdgfra Pla2g6 Sema3d Slc25a45 Ttk Vps50
Mrfap1 A730049H05Rik Zc3hc1 Pqbp1 Mrps30 Shcbp1 Jarid2 Stard5 Tpcn2 Rela Zbtb16 Mcam Dhx38 Hivep3 Creb3l1 Ptp4a2 Slc38a9 Hnrnph1 Trim25 Nrde2 Senp1 Gm26938 Brwd1 Rpl5 Ikbkb
Fbxo48 6030452D12Rik Homez Rtn4 Ing4 Ddr2 Lsm3 Col8a1 Cwc15 Napepld Nsmce1 Meis1 Thoc2 Ppp2r5d Napa H1f8 Glt8d2 Sgsm2 Cdc14b Prrg1 Camkmt Srd5a1 Mapk10 Tubb4b Rad52
Fam168b Exoc4 Isg20 Arfrp1 Lpar1 Plpp3 Ciao2a Abhd2 Pex16 Focad Ttll11 H2ac7 Fads1 Cbll1 Yeats2 Actn3 Srrm4 Rtca H4c1 Rpf2 Kiss1r Got1 Itfg2 Sgms2 Dusp11
Idua Sesn1 Krtcap2 Cntrl H2-K1 Orm3 Polg Tgif2 Fem1b Cep41 Rexo4 Ercc3 Poldip3 Flnc Havcr2 Rps6 Riok3 Dtx4 Itga2b Ccdc174 Mettl17 Trappc13 S100pbp Wars1 Rpl14
Spns1 Aff1 Far1 Mrps6 Rhno1 Inhba Grk4 Nrdc Gmps Lrrc61 Or10aa1 Mdm4 Ubl3 Alg11 Hnrnpab Zbtb1 Stambpl1 Cops8 Atxn3 Snw1 Wasf2 Trib3 Pabpc4 Dhps Erp29
Dnm3 Fam162a Arhgap22 Arhgap21 Elf2 Naca Stam Pa2g4 Dlc1 Vegfd Srsf7 Slc30a7 Coa5 Smpd4 Trim8 Arpc3 Ift81 Rell2 Cox7c Ppm1h Cep78 Ubac2 Zswim7 Bhlhe41 Mpdu1
Fam120b Ubxn8 Adamts6 Avl9 Maff Rbms2 Mrpl41 Tardbp Rnf217 Gfm2 Mmut Scamp4 Magi3 Kdm5c Map2k4 Gatad2a Ttc14 Ccnh Dpm3 Zfat Recql5 Gm28036 Pif1 Eif2b4 Dgki
Dsel Nrm Eps8 Khnyn Snx6 Mcm3ap Tex261 Atxn7l2 Atosa Tmem64 Heg1 Or1o4 Bag4 Dnajc3 Supt4a Pitpnm2 Rpn1 Pgrmc2 Slco1a5 Wbp2 Camk2d Myo6 Ephb4 Prickle2 Ncs1
Plcd3 Ifi44 Zfp493 Trp53rka Tdrd3 Ttpal Eme1 Pdk3 Polr2a Tmem45a Pofut2 Gfus Metap2 Cript Pds5a Eva1c Slc25a51 Hs6st2 Srsf11 Cdkn2aip Guf1 Tnfaip6 Mmd Kansl1 Msantd2
Gcnt2 Caprin1 Chkb Top1 Calr Cyb5b Uso1 Fas Rps15 Il13ra2 Zswim6 Cnot8 Sec11a Ifrd1 Nme6 Cfap69 S100a11 Zscan26 Gabpb2 Isg15 Tollip Zfp850 Ssu72 M1ap Mob1a
Phka1 Dnaja3 Pacs2 Ap5s1 Rbm3 Parp11 Cfap46 Hdac4 Pcgf1 Dgke Pold1 Rabgap1 Dhrs9 Tprkb Prpf4 Hnrnpd Ptgs1 Btf3l4 Ippk Ifi207 Ero1a Pole3 Jak1 Ssr1 Mdfic
Hspa4 Trim23 Rbm17 Erh Ppp1cb Ssbp3 Xpo1 Gsk3b Chchd4 Aanat Pxylp1 Chuk Cnrip1 Shroom3 Iscu Nans Zfp622 Gid4 Phf12 Mrpl17 Cenatac Smarcc2 Dph3 Dvl2 Wdr82
Rab5c Drosha Tecpr2 Cntrob Nrn1 Mamdc4 Sirt4 Flt3l Txndc11 Mycbp2 Brpf1 Pogz Bst2 Slc1a5 Abhd12 Hirip3 Psmd12 Lamtor2 Ccdc62 Lmbr1 Bcorl1 Fmc1 Acaa1a Epha2 Eif2s2
Ccr5 Ccdc184 Spice1 Gk5 Sec22c Pck2 Cyp2j6 Anapc1 Lars1 Wdr74 Cyp4v3 Spred2 Ddx19b Mex3b Eif4ebp1 Atxn10 Sh2b1 Btrc Dynlt4 Zfp524 Edc3 Mapk6 Zfp27 Pak1ip1 Tmbim6
Tbc1d1 Ccdc163 Fbf1 Mfap1a Smo Oscp1 Nat10 Erp44 Tinf2 Zer1 Prorp Gm21992 Il1rn Eif4a2 Atxn7 Ets1 Cdc42ep5 Prkab1 Podnl1 Ppp1r15b Rmnd5a Creb5 Rplp1 Xpr1 Dnaaf5
Smpd3 Yme1l1 Stxbp3 Orc4 Vgll4 Cdc37l1 Arhgef7 Rai14 Pop1 Ppp2r1a Ccdc59 Kctd10 Scaf1 P2rx3 Cox4i1 Degs1 Adck5 Cuedc1 Hmox1 Mark2 Zc3h13 Cdk10 Gba1 Cep95 Psmd7
Sec23b Clcn7 Gusb Atp1b3 Rfx2 Anapc11 Irf7 Dpp9 Crocc Lims1 Arhgap6 Ascc3 Rgmb Otud7b Usp33 Tnfaip3 Cyb5d2 Pex11g U2af1 Slc22a5 Dcaf6 Mrps17 Ifi205 Ankrd17 Cog3
H2bc3 Spag4 Rps12 Map3k14 Pola1 Trp53inp1 Spag7 Ik Apba3 Iqcc Lrrc14 Dctn6 Armh1 Raver1 Thoc6 Lztr1 Gtf2f2 Aldh4a1 Ccdc39 Arfgap1 Ifi211 Btg2 Zscan12 Dhx35 Fam13b
Umps Stard13 Cpsf7 Akna Ube2n Mdp1 Hdac10 Tmem120a Lrr1 Ppp1r12b Rhbdd3 Mettl8 Stoml2 Zfp970 Nek1 Ark2n Bcl2 Ctbp1 Rapgef2 Dstyk Disp2 Dnah6 Dnajc30 Tomm6 Hoxa7
Cog6 Klf4 Csgalnact2 Nup214 Neu3 Spata31e2 Scarf2 Dop1b Zfyve19 Rsl1d1 Ccdc150 Wdr5b Fignl1 Rps16 Vps13a Surf4 Clca3a1 Smim13 Slc49a4 Gdpgp1 Arih1 Mipep Rplp2 Las1l Kdm5a
Ifnar1 Rbm18 Arhgef10 Ttc23 Mapkbp1 Tlr12 Cdk5rap2 Snx5 Plac1 Tbl3 Mib1 Tln1 Thbs2 Zbtb40 Iqcg Pard6a Clpb Top2a Osbpl1a Msmo1 Lyrm7 Zbtb25 Stard3nl Tmem198 Noazfp
Mfsd11 Golga3 Lig1 Snf8 Slc26a6 Qpctl Hnrnpu Pik3r4 Zc3hav1 Mitd1 Timp1 Psmc6 Brf2 Dram1 Osbpl5 Adipor1 Abca12 Dnajc27 Igfbp4 Tmem63b Ell2 Hacl2 Mrtfa Tedc2 Kri1
Ltbp1 Rpusd2 Taok3 Eif2ak3 Mospd3 Xrn1 Rab28 Gins2 Bmpr2 Rnf7 Ruvbl2 Pms2 Kansl3 Rc3h2 Ss18l1 Cxcl5 Gm16253 Fosb P2ry10 Zfp563 Gosr1 Thumpd3 Adgra1 Ibtk Srpk2
Hdhd3 Sgms1 Fbxo28 Frg2f1 Tepsin Jtb Cnot1 Arhgap19 Myh9 Tpra1 Orc1 Pno1 Slc31a1 Sec23ip Pom121 Ifi35 Map1a Mtrf1l Ndst3 Hic2 Bola1 Rps2 Mrpl1 Cdca3 Strap
Ift122 Akt3 Ndufa9 Tor2a Slc15a4 Wasf1 Zbtb8os Nxf1 Tgif1 Rnpc3 Fbxo34 Rps6kc1 Sik3 Fbxl12 Serf2 R3hdm1 Lrrc59 Serinc3 Jup Pdap1 Gm10720 Npcd Tob1 Cacul1 Cdr2l
Tm2d3 Lgals2 Cpap Ccnd2 Xbp1 Rtraf Lrrc8a Sptlc2 Mtx1 Gpcpd1 Lrguk Adss1 Smim7 Dohh Abhd17a Gdap2 Rab3c Large2 2010315B03Rik Zfp414 Mak16 Rnase10 Map3k10 Il23a Helz2
Dcun1d3 Maskbp3 Bcl7b Ctnnbl1 Orm1 Slc39a1 Tmem240 Dlk1 Mcts1 Gnptg Mlf1 Gm10715 Ciapin1 Apod Golph3l Spata17 Tnrc6c Golga2 Fahd1 Gmfb Hes1 Mrrf Mex3c Mcts2 Actb
Aup1 Pola2 Tmem169 Vps16 Nt5m Fau Tfdp1 Aaas Skp1 2310057M21Rik Atf2 Dusp8 Rps27l Klhdc8a Snai3 Casp8ap2 Nfyc Kyat3 Isy1 Son Zfand5 Atf6b LTO1 Pappa2 Tmed1
Camk2g C2cd2l Akt2 Txlng Slc39a10 Amn1 Mea1 Rabep2 Brd4 Scpep1 Rnf31 Tex10 Gpx4 Ubl5 Mtch2 Yars1 St7l Rrbp1 Usf2 Rps14 Pik3ca Nudt7 Ubp1 Xpa Rbm14
Cry2 Scd4 Cspg4b Sufu Dusp5 Dennd4a Cox11 Safb Ube2i Dcun1d1 Rab3a Tle1 Txnip Mpz Arrdc3 Lrrc51 Tex14 Lrig1 Ginm1 Neu1 Sparcl1 Mcm3 Pef1 Utp11 Asap1
Kdm4a Trmt44 Zfp949 Gpatch2l Mtss2 Ccn4 Ddx19a Rrm2 Cp Nxpe3 Trim30a Pex11b Calm2 Ddx39a Lce6a Cyld St3gal5 Ppp6r1 Ap2m1 Tcea1 Gadd45g Wdr11 Ube2v1 Pkp4 Upf3a
Sfr1 Cic Lysmd1 Selenos Pop7 Gjb4 4930503L19Rik Huwe1 Hpf1 Bcas2 Rrp9 Ddah2 Coq5 Napb Slc16a1 Pbld1 Tom1 Vwa3b Tmem39a Tns3 Sumf2 Gm28051 Chfr Bnip3l Septin4
Pcf11 Mpc2 Lactb2 Eif5b Chordc1 Naaa Recql Rpl30 Fbrsl1 Dnajc19 Gm9958 Nup50l Snrnp200 Cox20 Babam2 Svbp Msi2 Rpl18 Pagr1b Dmac2l Snx17 Ahi1 Gls2 Scrib Cmc1
Sowahc Cnst Hars2 Dusp3 Tsn Cdc25c Chchd6 Lmo7 Scamp2 Casp12 Nfu1 Ints6l Hif1a Gdf9 Sik1 Dazap1 Tpm3 Zfp696 Aacs Slc39a13 Arid1a Anks1 Copb2 Gm42878 Kank2
Sarnp Id4 Asb15 Mrps27 Itpkc Nedd8 Aldoa Laptm4b Zfp212 Ice1 Atl3 Tra2b Ube3a Mapre1 Hdgf Zfp593 Rps6kb1 Ino80b Uap1l1 Rap1gap2 Slc25a14 Setd6 Mtmr14 Uba6 Pcnt
Isca1 Plpp5 Nuf2 Smc2 Dpcd Itprid2 Rad21 Epm2aip1 Psmg1 Slc9d1 Fam8a1 Crtc2 Klhdc3 Pelp1 Zfp36l1 Cd300lb Tmem151a Cbx5 Sec23a Mtmr6 Tatdn2 Id3 BC024978 Ppp4r3a Cdo1
Rab30 Zfhx3 Dusp6 Ccnt1 Mrps12 Tbc1d10b Pcmt1 Ccbe1 Unc45a Slc45a4 Immp2l Bhlhe40 Plekha4 Frs3 Rnf34 Gjc2 Psme4 Mettl3 Rps6kb2 Ocel1 Mark3 Hbs1l Smim14 Fkbpl Klhl21
Rpl24 Trappc9 Ltn1 Pate2 Nme1 Nvl Wdr77 Polr1b Ercc2 Mdm2 Dynlrb1 Suclg1 Dnal4 Phyhd1 Rab18 Gtpbp6 Clk4 Agap3 Gon7 Prpf8 R3hcc1 Nifk Prpf31 Yeats4 Tmed7
Flvcr1 Ppfia3 Pigm Timp2 Ppm1l Crebzf Smg9 Armh3 BC025920 H2ac4 Gm29427 Polb Pgp Tbc1d22a Pnpla7 Tsnaxip1 Trak2 Arfip1 Agl B3galnt2 Zfp36 Ube2j2 Mov10 Tmem109 Mef2a
Sdhb Ferry3 Dnase2a Irak3 Sdc4 Zbed6 Rfng Zfp810 Dse Bltp1 Nat8f1 Jmjd7 Egr3 Pnpla8 Pam Myo1h Fn1 Septin2 Zfp874a Dtnb Commd4 Fhl2 Nabp2 Rp2 Lcmt1
Dclk1 Psmd9 Skic2 Spty2d1 Pls3 Gm10644 Xrcc5 Bcl7c Hemk2 Egln2 Mknk2 Zfyve1 Ric1 Wfdc3 Rmi2 Dnajc5 Slc41a3 Clcf1 Gm42957 Tyms Mrpl43 Sap30bp Uqcc3 Zscan25 Cdk16
Zbtb35 Gnao1 Lpar6 Stab2 Elk1 Mars2 Zfp661 Arid4b Gemin5 Fzr1 Nup54 Atn1 Gen1 Fscn1 Creg1 Yipf7 Fbxo32 Ptges Pde4d Atl2 Ppcdc Fgfr1 Ythdf3 Espl1 Olfml3
Txnrd1 Elk3 Maged1 Chmp5 Ndufa3 Retreg2 Dmac2 Rxfp3 Ube2z Mocs1 Macf1 Fam171b Zfp574 Ctla2a Mettl25b Hadha Myl12a Stag1 Timcc Baz2b Eif1a Phf21a Med20 Tax1bp1 Tmem71
Zwilch Tifa Gtpbp10 Dus4l Adat1 Macrod2 Plcg1 Rab8a Ccnk Pomp Usp28 Ubn1 Sema3c Rad54b Peg3 Rac1 Slc41a1 Ilk Hmga2 Cfdp1 Gpx1 Rnf138 Pcyt1a Rab4b Tcp11l2
Fhip1b Rap1b Siah2 Afdn D3Ertd751e Nfkb1 Rtp4 Rnaseh2a Bmf Npc1 Bod1 Marcks Mrpl37 Mgp Tvp23b Irx3 Csdc2 Mrpl39 Eif4e2 Rrp15 Tlr4 Trmt10a Zfp944 Micu1 Slc16a13
Zmynd10 Aldoc Gtpbp3 Baz1b Mrpl16 Krtap4-25 BC034090 Tnpo2 Fzd2 Plxna3 Sos2 Tdg Ndrg1 Sde2 Lin54 Nwd1 Wdr25 Tspan9 Ift25 Aplp2 Mipol1 Wipi1 Slc20a1 Eif3b Ube2g1
Ubxn1 Farp2 Lmf1 Crtap Vps28 Bcl2l11 Smim26 Hmgn5 Tmem43 Kdm3a Slc16a9 Itprip Mavs Pdha1 Dtymk Xpot Ambra1 Med21 Ttc19 Gstm1 Aprt Zfp62 Xiap Rnf150 Pnrc1
Usp16 Gramd4 Wdr70 Ino80 Fbxw2 Grb2 Phospho1 Tmem242 Zscan22 Glt8d1 Pip4k2a Prss46 Cep131 Puf60 Mien1 Dhcr7 Tgfbr2 Sh3bp1 Zfp943 Slc8b1 Nsd2 Smad7 Blmh Cep83 Ubap1
Krtap1-5 Zbtb37 Shc1 Ebf1 Bcl9 Vcan Ppp1r35 Snapc3 Gzf1 Adgrg1 Kif1b Pafah1b2 Atp5pf Aars2 Trim39 Atg3 Cdiptos Arfgef2 Dnai7 Copa Vps39 Iars1 Wnt5b Sugct Zfp300
Ccdc124 Rnf126 Nr3c2 Trappc10 Sema6d Trmt1l Msh3 Gin1 Ankrd37 Patl1 Ubb Ptp4a1 Tfip11 Fam43a Slc25a13 Ndufaf7 Ugt1a6b Zfp579 Usp1 Ccdc73 Lrrc58 Chaf1a Tomm40l Tceal9 Mthfd2l
Cenpt Rae1 Kif3c Map2k3 Trim44 Lrp4 Mettl4 Zbed4 Slc1a7 Tmem234 Tyw2 Ino80e Ndufa10 Ifi27 Mettl1 Pex6 Akr1c20 Ndufa7 Zfp940 Surf1 Mccc2 Rnase4 Atg12 Stx4a Cdpf1
Smyd2 Cnot7 Gdi2 Ift80 Eif2s1 Ddx39b Cisd2 Rps5 Kcnk10 Vcpkmt Ubqln1 Rfc4 Pnpla3 Dnhd1 Lsm2 Zdhhc9 Thbd Cacnb3 Dglucy Rock1 C3ar1 Akr1a1 Mindy2 Phax Akr1b1
Vps29 Micu2 Zbtb10 Haus8 Vars1 Cenpn Atp6v1f Gab1 Serpinb5 Plin2 Prkce Slc39a3 Hdac7 Vegfa Hax1 Cfap119 Eprs1 Cebpz Bdnf Rpl10a Acp2 Pex13 Limk1 Dcph1 Zfp142
Sec61g Vcpip1 Gtf2e2 Cep57l1 Polg2 Pcyt2 Cdnf Gulp1 Garre1 Stard3 Ampd2 Iws1 Psen2 Adk Plscr2 Cyp1b1 Esco1 Timm44 6430548M08Rik Gskip Mturn Dhx57 Bzw1 Prpf40a Cebpg
Usp36 Sh3rf3 Sil1 Snx29 Emilin2 Yipf3 Lgr4 Uxt Xpnpep1 Usp32 Dld Kctd20 Sh2d3c Taf5l Clcn3 Pcdhgc3 Slc25a3 L3mbtl2 Colgalt1 Med31 Ankmy2 Ak6 Pik3c3 Sgo1 Emp2
Aco1 Pltp Cmas Eaf2 Ldlr Camta1 Harbi1 Ccl2 Tsen34 Apba1 Ufc1 Dnaaf10 Uspl1 Tomm40 Mydgf Tnc Wdcp Prkci Meis2 Zfyve9 Zfp157 Clip1 Whrn Ppdpf Rpl21
Tmem167b Supv3l1 Zfp788 Tfe3 Soat2 Atraid Fastk Epb41l4b Parp2 Topors Gatd3a Rab11fip2 Qtrt2 Rtl5 Mkrn3 Polr2i Adamts17 Tgfbr1 Tgm2 Cacng7 Tspan3 Cotl1 Tsku Rrp7a Colec10
Txndc5 H13 Gtf2h1 Zfp706 Aoc3 Pitpna Dpm1 Pspc1 Lhfpl2 Edem1 Hgh1 Usp48 Wdr46 Epb41 Drc10 Vcl Vdac2 Vamp5 Raly Cemip Plekhg4 Cebpd Tube1 Srf Rhoq
Cfap36 Lsm10 Pcbp1 Kmt5a Acyp2 Rcan1 Ndc1 Hspa8 Mtarc2 Cdk17 Mmp24 Kif20a Igfbp6 Lbhd1 Cmip Cdk14 Nbr1 Apbb2 Arl14ep 3110001I22Rik
